# regulation of mRNA export from nucleus

Organism: Gallus gallus
Source: Gene Ontology annotations
Aspect: biological process
Evidence codes: IEA electronic annotation; ISS sequence or structural similarity

Any process that modulates the frequency, rate or extent of the directed movement of mRNA from the nucleus to the cytoplasm.

Genes annotated directly (1):
- NSUN2 (NOP2/Sun RNA methyltransferase family member 2): involved in, IEA; ISS

Genes annotated directly: involved in, IEA (4):
- SETD2 (SET domain containing 2)
- WNK1 (WNK lysine deficient protein kinase 1)
- IWS1 (IWS1, SUPT6H interacting protein)
- AKAP8L (A-kinase anchoring protein 8 like)

Identifier: GO:0010793
Parent terms: is a regulation of RNA export from nucleus; is a regulation of ribonucleoprotein complex localization
Regulates: regulates mRNA export from nucleus
